Cyclocybe aegerita: curated Gene Ontology annotations
Source: UniProt-GOA
Evidence codes: EXP inferred from experiment; IDA direct assay

killing of cells of another organism (biological process, GO:0031640)
- AGT1 (Ribonuclease ageritin): involved in, IDA (occurs in neuron; occurs in glial cell) in interaction with taxon 9606 PMID:28232091

positive regulation of apoptotic process (biological process, GO:0043065)
- Q6WY08 (Anti-tumor lectin): involved in, IDA PMID:12757412

vacuolar lumen (cellular component, GO:0005775)
- AGT1: located in, EXP PMID:32998313

DNA nuclease activity (molecular function, GO:0004536)
- Q6WY08: enables, IDA PMID:12757412

RNA endonuclease activity (molecular function, GO:0004521)
- AGT1: enables, IDA PMID:28232091; enables, IDA PMID:30262416

heme binding (molecular function, GO:0020037)
- APO1 (Aromatic peroxygenase): enables, IDA PMID:15294788

magnesium ion binding (molecular function, GO:0000287)
- AGT1: enables, IDA PMID:30262416

myrcene synthase activity (molecular function, GO:0050551)
- Agr4 (Bifunctional terpene synthase Agr4): enables, EXP PMID:32233445

peroxidase activity (molecular function, GO:0004601)
- APO1: enables, IDA PMID:15294788

polysaccharide binding (molecular function, GO:0030247)
- Q6WY08: enables, IDA PMID:12757412

rRNA endonuclease activity (molecular function, GO:0033902)
- AGT1: enables, EXP PMID:30262416; enables, EXP PMID:28232091; enables, EXP PMID:31444206
